# increased phosphorylation of RNA polymerase II C-terminal domain serine 5 residues during vegetative growth

Organism: Schizosaccharomyces pombe
Source: PomBase single-locus phenotype annotations

A cellular process phenotype observed in the vegetative growth phase of the life cycle in which the phosphorylation of the serine residue at position 5 the C-terminal domain of RNA polymerase II occurs to a greater extent than normal.

Genes whose perturbation gives this phenotype (1):
- fcp1 (RNA polymerase II CTD phosphatase Fcp1): fcp1-N325A (amino_acid_mutation, Not assayed or wild type, Western blot assay) PMID:19026779

Identifier: FYPO:0005184
Synonyms: increased phosphorylation of RNA polymerase II CTD serine 5 residues during vegetative growth
Parent terms: is a increased protein phosphorylation during vegetative growth; is a abnormal RNA polymerase II C-terminal domain phosphorylation
